Organism: Homo sapiens
Source: Enrichr library ARCHS4 Kinases Coexp
Set type: genes whose expression correlates most with the named gene across public RNA-seq samples
Resource: http://amp.pharm.mssm.edu/archs4

Genes (299):
ABAT, AC005086.1, AC010980.2, AC069154.4, ACAP3, ADAMTS7, ADCYAP1, ADGRG1, AF277315.13, AFDN, AGRN, ALDH3B2, ANKRD11, ANO8, AP004290.1, APBA2, APP, ARHGAP39, ARHGEF17, ARVCF, ATN1, AUTS2, B4GALNT3, B4GALNT4, BCAM,
BCAR1, BEND5, BICDL2, BMP7, BOC, C8orf58, CACNA1H, CALML3, CAMSAP3, CASKIN2, CASZ1, CCDC8, CDC42BPG, CDC42EP4, CDSN, CELSR2, CEP170B, CHCHD2, CLDN3, CLDN4, CNOT12, CNTFR, COL16A1, COL21A1, COL22A1,
COL2A1, COL3A1, CRABP2, CRACR2B, CRB2, CRIP2, CSN3, CSNK1E, CTD-2218G20.1, CTNNBIP1, CTNND1, CTXN1, DAB2IP, DCAF5, DCHS1, DDAH2, DDR1, DENND2B, DGCR5, DLG5, DLGAP4, DLK1, DPYSL4, DSC2, DSG3,
DSP, DVL3, EEF1DP7, EFNA3, EFNB1, EFS, ELF5, EMX2, EPN3, EPPK1, EPS8L1, EPS8L2, ERBB3, ESRP2, EVI5L, EVPL, EXTL3, FABP5P11, FAM171A2, FBXL22, FHOD3, FOXP4, FZD1, FZD8, GAS1,
GJB3, GOLGA2P7, GOLM1, GPC1, GPC2, GPR153, GRHL3, GTPBP3, H3P6, HDAC7, HES4, HIP1R, HOXB5, HOXC6, HOXC9, HOXD8, HOXD9, HR, HS3ST6, HSPE1P4, IGF2BP2, IGFBP2, IGSF3, IGSF9, IL17RC,
IL17RD, IL17RE, IRF6, IRX1, IRX5, JAM3, JUP, KLK10, KLK8, KRT1, KRT14, KRT6B, LAD1, LAMA5, LAMB2, LCE1C, LLGL2, LRRC75B, LY6D, LYPD3, MAEA, MAGEF1, MAP2K4P1, MAP3K6, MAP6,
MARCKSL1, MATCAP1, MDFI, MDK, MEGF8, METRN, MIDN, MLLT1, MMP15, MPND, MROH1, MRPL40, MYH14, NDN, NDST1, NECTIN1, NECTIN4, NES, NFATC4, NHSL3, NINL, NIPSNAP1, NOTCH3, NPDC1, NPFF,
NR2F6, NRBP2, NXN, OBSL1, OVOL1, PARD3, PCDHB10, PCDHB14, PCGF2, PERP, PGLYRP3, PGLYRP4, PIK3R2, PKP1, PKP3, PLEKHA7, PLEKHG5, PLEKHN1, PLXNA1, PLXNA3, PLXNB1, PLXNB2, POU3F3, PPDPF, PPL,
PPP1R13L, PPP1R16A, PRDM16, PRR36, PRSS22, PRSS8, PTGFRN, PTK7, PTOV1, PTPRF, RAB11FIP3, RAB25, RAC1, RACK1, RAPGEFL1, RHBDF1, RHOQP3, RHPN1, RP11-161H23.8, RP11-195C7.2, RP11-229A12.2, RP11-235D19.2, RP11-793K1.1, RP11-814E24.1, RP4-535B20.2,
RP4-800G7.2, RPL13, RPL17P25, RPL17P37, RPL21P24, RPL30P11, RPL36AP10, RPL36AP55, RPL3P4, RPL7AP71, RPS15AP38, RPS15AP40, RTKN, SACK1H, SAT2, SBSN, SCRIB, SDC1, SDR9C7, SEMA3F, SERINC2, SFN, SH3GL1, SHROOM3, SIPA1L2,
SIX3, SIX5, SKOR1, SLC2A1, SLIT1, SMARCA4, SOX1, SPINT1, SPRR1B, SPRY1, SSH3, ST14, SULT2B1, TACSTD2, TAF1C, TCAF1, TEAD3, TGM1, THBS3, TMEM132A, TNRC18, TPM1, TRIM29, TRPM4, TSHZ1,
TSPAN11, TSPAN18, TTYH1, UNCX, USP42, VDAC1P4, VGLL4, VPS37D, VSTM2B, VSTM2L, VWA1, WFDC5, WNT7B, ZBTB46, ZEB1, ZFTA, ZFTRAF1, ZIC1, ZIC4, ZNF219, ZNF358, ZNF578, ZNF618, ZNF750

Gene set: EPHB3 human kinase ARCHS4 coexpression
